Phenotype: Retinal perforation
Species: Homo sapiens
Database: Human Phenotype Ontology gene annotations
Description: A hole through the whole thickness of the retina, associated with trauma.
Identifier: HP:0011958
Synonyms: Retinal tear; Torn retina
Parent terms: is a Abnormal retinal morphology
Child terms with annotated genes: Retinal hole (6)

Genes with this phenotype in their diseases (3):
- NHEJ1 (non-homologous end joining factor 1): Microphthalmia/Coloboma 13 (OMIM:620968, 1/1)
- NR6A1 (nuclear receptor subfamily 6 group A member 1): oculovertebral syndrome (OMIM:621277, 1/1)
- LRIT3 (leucine rich repeat, Ig-like and transmembrane domains 3): congenital stationary night blindness 1F (OMIM:615058, 1/2)

Further genes annotated to more specific terms (6):
COL2A1, CTNNB1, FZD4, LRP5, NDP, ZNF408
